Relations of Homo sapiens FCRL1 in curated interaction databases, through Pathway Commons

FCRL1 interacts with APOD (IntAct/BioGRID) [PMID 28514442]; MYADM (BioGRID) [PMID 33961781].